# Human gammaherpesvirus 8 ORF36 (gene: ORF36)

Organism: Homo sapiens
Source: Enrichr library Virus-Host PPI P-HIPSTer 2020
Set type: human proteins that interact, or are predicted to interact, with a virus or viral protein
Resource: http://phipster.org/

Genes (480):
AAK1 ABL1 ABL2 ACVR1B ACVR1C ACVR2B ADCK1 ADCK2 ADCK5 ADGRG2 ADRB2 AKT1 AKT2 ALK ANK2 ANKDD1B ANKEF1 ANKK1 ANKLE1 ANKRD28 ANKRD36B ANKRD49 ANKRD63 ANKRD65 ANKRD66
APP ARAF ARHGAP23 ARHGEF11 ARHGEF4 ARRB2 ASAP1 ASB10 ASB16 ATM ATP1B1 AURKA AXL B2M BAG3 BARD1 BLK BMPR2 BMX BRAF BRCA1 BTK BUB1B CAB39 CAB39L
CABLES1 CABLES2 CAMK1D CAMK2A CAMK2B CAMKK1 CAMKK2 CAMKV CBX5 CCNA1 CCNA2 CCNB1 CCNC CCND1 CCND2 CCND3 CCNE1 CCNF CCNG1 CCNG2 CCNL2 CCNO CCNP CCNQ CCNT1
CCNY CCNYL1 CCNYL3 CD28 CD8A CDK1 CDK14 CDK2 CDK3 CDK4 CDK5 CDK5R1 CDK5R2 CDK6 CDK7 CDK8 CDK9 CDKL1 CDKL2 CDKL4 CDKL5 CDKN2A CDKN2C CELSR1 CHEK1
CHEK2 CHUK CIT CNPPD1 CNTD1 COBL COQ8A CSK CSNK1A1 CSNK1A1L CSNK1D CSNK1E CSNK1G1 CSNK1G2 CSNK1G3 CSNK2A1 CSNK2A2 CSNK2A3 CSNK2B CTDP1 CTNNB1 CTR9 CTTNBP2 CUL1 CUL4A
DAAM1 DAPK1 DAPK2 DAPK3 DCLK1 DCLK2 DIAPH1 DIPK1A DIPK1B DIPK1C DIPK2A DIPK2B DOCK5 DYNLL1 DYRK1A DYRK3 EGFR EIF2AK2 EIF4A3 ELAVL1 ENAH EP300 EPHA10 EPHA2 EPHA3
EPHA4 EPHA5 EPHA6 EPHA7 EPHA8 EPHB1 EPHB2 EPHB3 EPHB4 ERBB2 ERBB3 ERBB4 ERN2 ESR1 EVL EZR FASLG FER FES FGFR1 FGFR2 FGFR3 FGFR4 FLT1 FMNL1
FN1 FRK FYN GAB2 GABPB2 GAK GLIS3 GRAPL GRB2 GRK1 GRK2 GRK4 GRK5 GRK7 GSK3A GSK3B GTF2A1 GTF2B GUCY2F H2BC21 HCK HDAC1 HIPK1 HIPK3 HIPK4
HLA-DMA HSP90AA1 HSPA4 HTATSF1 IBTK IGF1R IKBKB IKBKE ILK INSR IRAK1 IRAK3 IRAK4 IRS1 ITGA4 ITK JAK1 JAK2 JAK3 KALRN KCNAB1 KDR KIDINS220 KIR3DS1 KIT
LATS1 LATS2 LCK LILRB1 LILRB2 LIMK1 LMTK3 LRRK1 LRRK2 LTK LY6G6F LYN MACF1 MAK MAP2K1 MAP2K2 MAP2K3 MAP2K5 MAP2K6 MAP2K7 MAP3K1 MAP3K11 MAP3K14 MAP3K19 MAP3K2
MAP3K3 MAP3K4 MAP3K5 MAP3K7 MAP3K8 MAP4K1 MAP4K2 MAPK1 MAPK14 MAPK15 MAPK3 MAPK4 MAPK6 MAPK8 MAPK8IP1 MAPK8IP3 MAPKAPK2 MAPKAPK3 MAPKAPK5 MARK2 MARK3 MARK4 MAST4 MEF2A MEF2C
MINK1 MMS19 MSN MUSK MYC MYLK MYLK2 MYLK3 MYLK4 NCF4 NDUFA9 NEK10 NEK3 NEK4 NEK5 NEK6 NEK7 NEK8 NEK9 NFKB1 NFKB2 NIM1K NOTCH1 NPM1 NPR1
NRBP2 NRK NTRK1 NUAK1 NUDT12 OMG OXSR1 PAICS PAK1 PAK2 PAK4 PASK PCK1 PCLO PDE4D PDGFRB PDIK1L PDPK1 PDPK2P PFAS PFKFB1 PHKG1 PHKG2 PHLPP1 PIM1
PIM3 PKDCC PKM PKN1 PKN3 PLEKHA7 PLK1 PLK3 PLK4 PLS3 PNCK POTEG PPP1R12A PPP1R12B PRKAA1 PRKAA2 PRKAB1 PRKAB2 PRKACA PRKACB PRKAR2A PRKAR2B PRKCA PRKCB PRKCD
PRKCE PRKCH PRKCI PRKCQ PRKCZ PRKD1 PRKD3 PRKG2 PRKX PRKY PSKH1 PSKH2 PSMD4 PTK2 PTK2B PTK6 PTPN7 PTPRR PXK RAB24 RAD23B RAF1 RAPH1 RB1 RBL1
RBL2 RET RIOK3 RIPK1 RIPK2 ROS1 RPL27A RPS6KA1 RPS6KA2 RPS6KA3 RPS6KA4 RPS6KB1 RPS6KB2 RPS6KC1 RPS6KL1 RSKR RUNX1T1 RYK SBK1 SBK2 SBK3 SCYL1 SCYL2 SCYL3 SFN
SH3D19 SH3RF2 SH3RF3 SH3YL1 SHANK3 SHF SIRT1 SNRK SQSTM1 SRC SRMS SRPK1 SRPK2 SSH2 STAC STAC3 STAT1 STAT3 STK11 STK24 STK25 STK26 STK3 STK31 STK32A
STK32B STK32C STK33 STK4 STK40 STKLD1 SUB1 SUMO2 SYK TAOK1 TAP2 TARS1 TBCK TBP TBPL1 TBPL2 TEC TESK2 TEX14 TGFBR1 TNIK TNK1 TNK2 TNNI3K TP53
TRIB2 TRIB3 TRIM28 TRPV5 TSSK2 TSSK3 TSSK6 TTBK1 TTN TUBB TYK2 UBC UBD ULK2 ULK4 USP39 VARS1 VCAM1 VCP VRK1 WASF1 WEE2 YES1 YLPM1 YWHAB
YWHAE YWHAG YWHAH YWHAQ YWHAZ
